GO term: matrilin complex
Species: Macaca mulatta
Database: Gene Ontology annotations
Description: A cartilage extracellular matrix complex that mediates interactions between major components of the extracellular matrix such as collagens and proteoglycans and contributes to their fibrillar network. Exists as an obligate homotrimer.
Identifier: GO:0120216
Parent terms: is a extracellular protein-containing complex; part of non-collagenous component of interstitial matrix
Aspect: cellular component
Evidence codes: IEA electronic annotation

Genes annotated directly: part of, IEA (4):
- MATN1 (matrilin 1)
- MATN2 (matrilin 2)
- MATN3 (matrilin 3)
- MATN4 (matrilin 4)
